# PMC9538974-JCB 202111137 TableS3.xlsx-AD16 EX527 Down Genes GO BP-Unnamed 68

Organism: Homo sapiens
Source: Enrichr library Rummagene signatures
Set type: gene sets mined from supplementary tables of open-access papers
Resource: https://rummagene.com/

Labelled down (17):
ABI3BP, ACADM, ADAMTS12, AREG, CALCRL, CLEC3B, CTHRC1, FZD4, GDF7, GPR173, JAG1, LEPR, MGST1, PSME1, SESN1, STMN2, TOB1

Study: PMC9538974
